# nuclear proteasome complex (GO:0031595)

Organism: Caenorhabditis elegans
Source: WormEnrichr library GO Cellular Component AutoRIF
Set type: genes linked to the term through PubMed papers that mention both

Genes (63):
ddb-1, mev-1, fsn-1, hif-1, ykt-6, rpt-6, rpn-7, rsa-2, wdr-23, lig-4, sqv-8, pas-5, daf-12, ubc-20, pdr-1, daf-2, gst-4, rpn-10, skn-1, hsf-1, ubc-22, T12G3.6, eor-1, tiar-2, tra-1,
dyn-1, ufd-2, pbs-4, pas-7, pkc-3, daf-18, rme-1, skp-1, rpt-2, pbs-3, chn-1, gsk-3, let-413, sax-7, unc-10, skr-5, nhr-80, tcer-1, tra-2, fem-3, cul-4, drh-3, snb-1, ubc-18, par-5,
ego-1, cyp-33E1, rpn-9, dao-5, eor-2, apa-2, daf-16, rpn-6.1, erm-1, sir-2.1, mdt-15, hsp-90, pbs-6
